GO term: nuclear periphery
Species: Gallus gallus
Database: Gene Ontology annotations
Description: The portion of the nuclear lumen proximal to the inner nuclear membrane.
Identifier: GO:0034399
Parent terms: is a cellular anatomical structure; part of nuclear lumen
Child terms with annotated genes: nuclear lamina (9)
Aspect: cellular component
Evidence codes: IBA biological aspect of ancestor; IEA electronic annotation

Genes annotated directly (3):
- ANAPC4 (anaphase promoting complex subunit 4): is active in, IBA
- FANCE (Fanconi anemia complementation group E): is active in, IEA
- MSX1 (msh homeobox 1): is active in, IEA

Genes annotated directly: located in, IEA (8):
- ATF4 (activating transcription factor 4)
- LMNB1 (lamin B1)
- MAP2 (microtubule associated protein 2)
- NUP107 (nucleoporin 107)
- NUP153 (nucleoporin 153)
- NUP205 (nucleoporin 205)
- NUP98 (nucleoporin 98)
- TPR (translocated promoter region, nuclear basket protein)

Further genes annotated to more specific terms (8):
CASK, EIF6, HLCS, LBR, LMNA, LMNAL, LMNB2, PCNA
